# Leukemia_Kang09_42genes

Organism: Homo sapiens
Source: GeneSigDB
Tissue: Leukemia
Study organism: Human
Platform: affy_U133Plus2
Source paper: PMID 19880498, TableS41

Table S4. Probe sets (and associated genes) that are significantly associated with relapse free survival 

Genes (32):
CD2 BTG3 JCHAIN TSPAN7 CHST2 NT5E BMPR1B PON2 GRAMD1C RGS2 UBE2E3 MAPK1IP1L DDX21 NR4A3 ELFN2 SEMA6A NEURL1B NRXN3 VPREB1 AC007952.1 NFKBIB LDB3 CCN2 RP3-523C21.1 CDC42EP3
RGS1 FMNL2 KCNQ5 SCHIP1 MDFIC ECM1 TTYH2
